Organism: Schizosaccharomyces pombe
Source: Gene Ontology annotations
Aspect: cellular component
Evidence codes: IBA biological aspect of ancestor; IEA electronic annotation

Genes annotated directly (6):
- bet3: part of, IEA; IBA
- bet5: part of, IEA
- trs20: part of, IEA
- trs23: part of, IEA; IBA
- trs31: part of, IEA
- trs33: part of, IBA

Further genes annotated to more specific terms (6):
trs8502, trs130, tca17, trs8501, trs65, trs120

GO term: TRAPP complex
A large complex that acts as a tethering factor involved in transporting vesicles from the ER through the Golgi to the plasma membrane. A TRAPP (transport protein particle) complex has a core set of proteins which are joined by specific subunits depending on the cellular component where a given TRAPP complex is active.
Identifier: GO:0030008
Synonyms: transport protein particle; transport protein particle complex
Parent terms: is a vesicle tethering complex; is a intracellular protein-containing complex
Child terms with annotated genes: TRAPPI protein complex (6); TRAPPII protein complex (10); TRAPPIII protein complex (8)
